# cfa-miR-8790

Organism: Canis lupus familiaris
Source: miRDB v6.0
Method: targets predicted by MirTarget, scored from 50 to 100; a score above 80 is most likely real

Predicted targets, score 80 to 90 (33):
ANKRD28, AP1S2, ARRDC4, CBLL1, CDH3, CLCN5, CTSO, DPM1, ETV1, FAM133B, FAM234B, FAM76A, FRMPD4, GNG2, KLRG1, LRP1B, MTMR6, NFXL1, NFYA, NPPC, OTULINL, PRKAA2, PRPF39, RNF14, ROBO2,
SLC9B2, SNAP23, THAP6, TIMP3, TMED2, UBE4B, VAPB, ZNF527

Predicted targets, score 90 to 100 (13):
AMBRA1, CCR5, CRISPLD1, CUL3, GLT1D1, GRXCR2, HAT1, RNF103, SFSWAP, SGIP1, TENT5A, TFAM, UBE2T

Transcript models since retired from RefSeq, score 80 or more (111):
- XM_003435130
- XM_003640173
- XM_005615961
- XM_005617223
- XM_005617319
- XM_005618655
- XM_005618657
- XM_005619490
- XM_005620197
- XM_005620313
- XM_005620790
- XM_005621511
- XM_005621512
- XM_005623362
- XM_005623953
- XM_005624999
- XM_005627304
- XM_005628168
- XM_005628575
- XM_005628601
- XM_005628602
- XM_005629486
- XM_005632328
- XM_005635905
- XM_005635906
- XM_005636081
- XM_005636173
- XM_005636704
- XM_005636709
- XM_005636976
- XM_005638758
- XM_005640259
- XM_005641352
- XM_005641353
- XM_005641856
- XM_005641857
- XM_005642146
- XM_014106500
- XM_014106506
- XM_014106508
- XM_014106517
- XM_014106519
- XM_014106521
- XM_014106523
- XM_014106526
- XM_014106528
- XM_014106536
- XM_014106642
- XM_014106646
- XM_014106819
- XM_014107738
- XM_014108032
- XM_014108043
- XM_014108256
- XM_014108257
- XM_014108258
- XM_014108259
- XM_014108260
- XM_014108261
- XM_014108262
- XM_014108263
- XM_014108264
- XM_014108265
- XM_014108266
- XM_014109733
- XM_014109734
- XM_014109735
- XM_014109736
- XM_014109891
- XM_014110020
- XM_014110021
- XM_014110022
- XM_014110679
- XM_014110717
- XM_014110718
- XM_014110719
- XM_014111739
- XM_014113183
- XM_014113687
- XM_014113688
- XM_014113689
- XM_014113690
- XM_014113691
- XM_014113692
- XM_014113695
- XM_014113698
- XM_014115028
- XM_014115879
- XM_014115893
- XM_014116140
- XM_014116187
- XM_014118122
- XM_014118376
- XM_014118979
- XM_014119292
- XM_014119734
- XM_014119778
- XM_014119779
- XM_014119780
- XM_014119781
- XM_014119782
- XM_014120795
- XM_014121516
- XM_014121741
- XM_532322
- XM_536243
- XM_538509
- XM_549280
- XM_846459
- XM_849133
- XM_863433
